Organism: Homo sapiens
Source: Harmonizome dataset COMPARTMENTS Text-mining Protein Localization Evidence Scores
Set type: cellular component
Association: protein-cellular component associations from automated text-mining of biomedical literature
Measurement: association by text-mining

Genes (280):
SYCP3 MLH1 SPO11 SYCP1 MSH4 RAD51 FUT3 SYCP2 SMC1B STAG3 SMC3 RAD9A DMC1 HORMAD1 MSH5 RAD17 SYCE2 SYCE1 HFM1 HUS1 REC8 MND1 TEX12 RAD21 TOPBP1
P3H4 ATR HORMAD2 STRA8 MLH3 FLVCR2 ATM MSH2 NF1 TRIP13 HSPA2 MEI1 RNF212 UBR2 RAD50 SMC1A H2AX BRCA1 SKIC8 SPATA22 TEX11 FETUB SALL4 DOCK11 RFC2
RFC3 RFC4 ATRIP AURKB ZNF83 PCNA TEX15 TEX19 ESPL1 RFC5 UBE2B DMRTB1 BRCA2 SLC39A4 RAD54B ZNF99 FAM9B FAM9A RAX DAZL SFR1 SWI5 MCM8 H1-6 SMC6
FBN2 ZFP62 MAU2 ZNF354A RFC1 FAM9C SUCO ITGA2 SLC39A2 INCENP PRDM9 SBK1 TRIM61 SYCP2L MTBP DBT SMC2 SOHLH2 CCNB1IP1 H3-7 H3-3A H3-3B BCAS2 RAD18 SKA3
SMC5 ATP5ME APEX1 NKX1-1 ALKBH4 MRE11 SUMO1 PLK2 MNT SOHLH1 MEIG1 PLK1 BLM HMX3 SKA1 MIR223 AGA SLC35B4 MFSD2A NASP UBR1 COPS2 PMS2 RBFOX2 SUN3
RAD52 CDC7 MPG BUB1B GEN1 TSGA10 BNC2 REV3L WAPL S100A12 NUFIP1 TECTA POMC CDK10 NOVA1 MCC MTHFS NIPBL CHEK1 SPINK2 AURKC PSMC3IP PDS5B CCNA1 DNMT3L
H2AC7 H2AC14 H2AJ H2AC17 H2AC12 H2AC11 RPA3 MUS81 MACROH2A2 MSH3 H2AC4 H2AC8 H2AZ2 BIN3 SUN1 CHRNB1 CPNE1 H2AB1 VAX1 H2AB2 JAKMIP1 MACROH2A1 SERPINB3 PDCD2 SELENOI
XPC CCNC ZBTB14 PDCL2 TERF1 SPACA1 MUTYH ZNF501 ZNF629 ZNF763 ZNF569 KLK15 CDK11A ZNF44 HSPA1L BEGAIN POLE RAD54L MIR203A BCL6B TRIT1 CENPS SST NUF2 USP9Y
PRL SIX6 SKA2 DIDO1 RAI1 MAP3K4 F2 COX6A2 RPS6KA2 ZNF436 MNS1 NYX GABRA1 LARGE2 KRTAP1-3 DNAAF10 CKS2 HELLS OPLAH ZKSCAN7 TNFRSF11A UNC5A NEGR1 GHRH ESCO2
RCN1 REV1 IGF2BP2 RDH5 POU5F1B KRTAP1-1 GLYAT GDF9 KNL1 HSPA1B DDX21 SETX PTGDR CRYBA1 SPIN1 MFRP MAGEA4 SRY STS SLC50A1 SGO1 CYP26B1 H1-8 PPP6C SLC2A4
PPP3CC ZNF135 PAX6 FANCD2 PPP5C PPP2CB POLA1 NEK2 MTRR GML GABRB3 NPM2 CLGN GPI CASQ1 SPEG ALDH1A2 CASQ2 PPP3CB PPEF1 UGCG RECQL5 RPL30 PPP3CA POU5F1
BAG6 SON PTDSS1 PPP1CB CACNA1F

Set: condensed nuclear chromosome
A highly compacted molecule of DNA and associated proteins resulting in a cytologically distinct structure that remains in the nucleus. (Gene Ontology, GO_0000794)
